ZNF335 (zinc finger protein 335) (part 1 of 3)
Homo sapiens, GTRD 20.06

Method: at least one ChIP-seq meta-cluster of the factor in the promoter, -1000 to +100 bp from the transcription start site

Bound genes (7811):
A1BG, A1BG-AS1, A4GALT, AAAS, AADAT, AAMP, AARSD1, AASDH, ABCA15P, ABCA17P, ABCA2, ABCA3, ABCA5, ABCA7, ABCB8, ABCC1, ABCC10, ABCC12, ABCC4, ABCC5, ABCD1, ABCF1, ABCG1, ABHD1, ABHD10,
ABHD14B, ABHD16A, ABHD17A, ABHD17C, ABHD6, ABI1, ABI3BP, ABITRAM, ABL1, ABL2, ABLIM2, ABR, ABRAXAS2, ABT1, ABTB2, ABTB3, AC000403.1, AC001226.1, AC002094.4, AC002310.2, AC002470.1, AC003102.1, AC004257.1, AC004263.1, AC004522.3,
AC004771.4, AC004803.1, AC004825.2, AC004839.2, AC004854.2, AC004908.2, AC005225.2, AC005330.1, AC005332.4, AC005342.1, AC005355.1, AC005486.1, AC005606.2, AC005759.1, AC005779.2, AC005785.1, AC005786.2, AC005828.4, AC005840.2, AC006058.3, AC006213.2, AC006238.1, AC006449.2, AC006449.6, AC007029.1,
AC007405.3, AC007663.3, AC007686.3, AC008060.2, AC008403.3, AC008406.3, AC008686.1, AC008687.3, AC008738.1, AC008764.6, AC008764.7, AC008808.1, AC008897.2, AC009097.2, AC009097.4, AC009118.2, AC009163.7, AC009309.1, AC009403.2, AC009560.1, AC009812.1, AC009831.1, AC009961.1, AC010205.1, AC010336.1,
AC010654.1, AC010761.6, AC010980.1, AC010997.5, AC011445.2, AC011466.1, AC011474.2, AC011498.1, AC012150.1, AC012306.2, AC012615.1, AC013565.3, AC013726.1, AC015795.1, AC015813.4, AC015849.2, AC015912.3, AC016027.1, AC017083.1, AC018521.2, AC018553.2, AC020558.1, AC020891.1, AC020910.5, AC020978.4,
AC022007.1, AC022113.1, AC022146.2, AC022364.1, AC023137.1, AC023302.1, AC023403.1, AC023509.3, AC023794.6, AC024267.6, AC024575.1, AC026202.2, AC026458.2, AC026471.4, AC026688.2, AC026770.1, AC027031.1, AC027031.2, AC027449.1, AC027644.3, AC034102.3, AC044849.1, AC055811.3, AC067930.1, AC068025.1,
AC068205.1, AC068418.1, AC068724.1, AC068831.6, AC069148.1, AC073046.1, AC073389.1, AC073842.2, AC073957.1, AC074044.1, AC074050.2, AC078851.1, AC079305.1, AC079612.2, AC079834.2, AC084082.1, AC084211.1, AC087235.2, AC087289.2, AC090360.1, AC090607.5, AC090844.2, AC090912.1, AC090970.2, AC092295.1,
AC092590.1, AC092720.1, AC092807.3, AC092811.1, AC093512.1, AC098850.2, AC099524.1, AC100793.2, AC100835.1, AC100836.1, AC104564.2, AC104564.3, AC104564.4, AC104695.4, AC105020.6, AC106028.2, AC106028.5, AC108142.1, AC109597.2, AC110285.6, AC110769.2, AC112220.2, AC114488.3, AC114956.1, AC116021.1,
AC116036.2, AC116609.2, AC118553.1, AC118754.2, AC118755.2, AC120114.2, AC120498.9, AC121761.2, AC123595.2, AC124276.1, AC124784.1, AC126696.1, AC128687.2, AC131235.3, AC132872.2, AC134682.1, AC135048.3, AC137590.2, AC138393.3, AC138466.1, AC145207.1, AC145285.3, AC145285.6, AC211476.2, AC233702.9,
AC239799.1, AC242426.2, AC242426.3, AC243547.2, AC243585.2, AC244453.2, AC245014.1, AC245041.2, AC246785.3, AC254629.1, ACAA2, ACACA, ACACB, ACAD11, ACAD8, ACADM, ACADVL, ACAN, ACAP3, ACAT2, ACBD4, ACBD5, ACCS, ACE, ACHE,
ACKR2, ACLY, ACO1, ACO2, ACOT7, ACOT8, ACOT9, ACOX1, ACOX3, ACP6, ACSF3, ACTG1, ACTMAP, ACTN1, ACTN1-DT, ACTN3, ACTN4, ACTR10, ACTR2, ACTR3, ACTR3C, ACTR8, ACVR1B, ACVR2A, ACY1,
ACYP2, ADA, ADAM10, ADAM11, ADAM23, ADAM9, ADAMTS1, ADAMTS12, ADAMTS16-DT, ADAMTS17, ADAMTS18, ADAMTS20, ADAMTS3, ADAMTS5, ADAMTSL3, ADAMTSL4, ADAMTSL5, ADAP2, ADAR, ADARB1, ADARB2, ADCK1, ADCK2, ADCY1, ADCY6,
ADCY6-DT, ADCY7, ADD3, ADD3-AS1, ADGRA3, ADGRB2, ADGRB3, ADGRE2, ADGRE3, ADGRE5, ADGRG1, ADGRL2, ADGRL3, ADI1, ADIPOR2, ADISSP, ADK, ADM, ADNP, ADNP2, ADO, ADORA2A, ADORA2B, ADPGK-AS1, ADPRM,
ADRA1A, ADRA2B, ADRA2C, ADSL, ADSS2, AEBP2, AF106564.1, AF131215.7, AFAP1, AFAP1L1, AFF3, AFG3L1P, AFG3L2, AFMID, AFTPH, AGAP1, AGAP3, AGBL3, AGBL4, AGBL5, AGFG2, AGO3, AGPAT1, AGPAT3, AGTPBP1,
AGTR1, AGTRAP, AHCTF1, AHCY, AHCYL2, AHDC1, AHI1, AHI1-DT, AHNAK2, AHRR, AHSA1, AHSA2P, AIDA, AIF1, AIFM2, AIMP1, AIRIM, AK1, AK6, AKAP10, AKAP11, AKAP12, AKAP13, AKAP17A, AKAP8,
AKR1D1, AKR7A2, AKT1S1, AKT2, AKTIP, AL008635.1, AL009181.1, AL022157.1, AL022313.2, AL023693.1, AL023806.1, AL023881.1, AL031710.2, AL031848.2, AL035420.3, AL035425.2, AL049597.2, AL049651.2, AL080276.2, AL109614.1, AL109945.1, AL117335.1, AL121760.1, AL121761.1, AL121944.1,
AL133396.2, AL136301.1, AL137009.1, AL137856.1, AL138762.1, AL138767.1, AL138831.1, AL138966.2, AL138995.1, AL139286.2, AL139288.1, AL139424.1, AL161729.1, AL161785.3, AL162386.2, AL162412.1, AL162497.1, AL162713.1, AL353708.1, AL353708.3, AL353803.4, AL354824.1, AL354892.1, AL354919.2, AL355482.1,
AL356019.1, AL357033.1, AL357078.1, AL357314.1, AL359258.2, AL359397.1, AL359636.1, AL359711.2, AL359764.1, AL359915.1, AL360012.1, AL365436.2, AL390254.1, AL391069.1, AL391069.3, AL391335.1, AL392046.1, AL392172.1, AL442128.2, AL449266.1, AL450344.3, AL450992.1, AL512598.1, AL512604.3, AL513211.1,
AL590302.1, AL590714.1, AL591845.1, AL592166.1, AL627230.4, AL645608.2, AL645924.1, AL645939.4, AL663074.1, AL691403.2, AL691432.2, AL732314.6, ALDH16A1, ALDH18A1, ALDH1A2, ALDH2, ALDH3A1, ALDH4A1, ALDH6A1, ALDH9A1, ALDOA, ALG1, ALG11, ALG12, ALG13,
ALG14, ALG2, ALG3, ALG6, ALKBH2, ALKBH4, ALKBH5, ALKBH7, ALOX15, ALOX5, ALS2, ALX4, ALYREF, AMD1, AMDHD1, AMER3, AMIGO2, AMMECR1L, AMZ2P1, ANAPC13, ANAPC15, ANAPC16, ANAPC2, ANAPC5, ANAPC7,
ANG, ANGEL2, ANK1, ANK2, ANK3, ANKDD1A, ANKEF1, ANKIB1, ANKLE2, ANKMY1, ANKRD10, ANKRD11, ANKRD12, ANKRD13A, ANKRD13B, ANKRD13D, ANKRD18B, ANKRD19P, ANKRD23, ANKRD27, ANKRD28, ANKRD29, ANKRD31, ANKRD36, ANKRD36B,
ANKRD36C, ANKRD39, ANKRD40, ANKRD42, ANKRD42-DT, ANKRD44, ANKRD54, ANKRD55-AS1, ANKRD9, ANKS1B, ANKS3, ANKS6, ANKZF1, ANLN, ANO10, ANO7, ANP32B, ANTXR1, ANXA11, ANXA2, ANXA3, ANXA4, ANXA5, AOPEP, AP000640.1,
AP000721.2, AP000781.1, AP000936.1, AP001107.5, AP001160.3, AP001178.1, AP001267.1, AP001269.4, AP001363.2, AP001372.1, AP001437.1, AP002433.1, AP002478.2, AP003068.1, AP003419.2, AP004609.3, AP005202.1, AP005264.1, AP006287.2, AP1AR, AP1B1, AP1G1, AP1G2, AP1M2, AP2A1,
AP2M1, AP2S1, AP3B2, AP3M1, AP3M2, AP3S2, AP4M1, AP4S1, APBA1, APBA3, APBB2, APBB3, APEX1, APEX2, APH1A, APH1B, APIP, APLF, APLP1, APLP2, APMAP, APOBEC3A, APOBEC3B, APOBEC3C, APOBEC3D,
APOBEC3F, APOBEC3G, APOC1, APP, APP-DT, APPBP2, APTX, AQP10, AQP4-AS1, ARAP1, ARAP3, ARCN1, AREG, ARF4, ARF5, ARFGAP2, ARFGAP3, ARFGEF1, ARFGEF2, ARFIP1, ARFIP2, ARGLU1, ARHGAP11A, ARHGAP11B-DT, ARHGAP17,
ARHGAP20, ARHGAP21, ARHGAP26, ARHGAP27, ARHGAP28, ARHGAP29-AS1, ARHGAP31, ARHGAP32, ARHGAP4, ARHGAP40, ARHGAP42, ARHGAP5, ARHGEF1, ARHGEF10, ARHGEF12, ARHGEF16, ARHGEF19, ARHGEF25, ARHGEF28, ARHGEF37, ARHGEF39, ARHGEF5, ARHGEF7, ARHGEF7-AS2, ARHGEF9,
ARID1A, ARID1B, ARID4A, ARID5A, ARIH2, ARK2C, ARL1, ARL10, ARL11, ARL16, ARL4C, ARL5A, ARL6, ARL6IP4, ARL6IP5, ARL8A, ARMC10, ARMC12, ARMC2, ARMC5, ARMC6, ARMC7, ARMC8, ARMCX3, ARMH1,
ARMH4, ARNT, ARPC1B, ARPC4, ARPC4-TTLL3, ARPP19, ARRB1, ARRB2, ARRDC1-AS1, ARRDC2, ARRDC3-AS1, ARSB, ARSG, ARV1, ARVCF, ASAH1, ASB1, ASB13, ASB16-AS1, ASB6, ASB7, ASCC1, ASCC2, ASH1L, ASH2L,
ASIC1, ASIC2, ASNS, ASPHD1, ASPHD2, ASPSCR1, ASRGL1, ASTILCS, ASTN2, ASXL1, ASXL3, ATAD1, ATAD3B, ATAD3C, ATE1, ATF1, ATF2, ATF3, ATF4, ATF5, ATF6B, ATF7, ATF7-NPFF, ATG13, ATG14,
ATG16L1, ATG4C, ATG4D, ATG5, ATG7, ATG9A, ATIC, ATL1, ATM, ATMIN, ATN1, ATOSA, ATOSB, ATP11A, ATP11B, ATP11C, ATP12A, ATP13A1, ATP13A2, ATP13A4, ATP1A1, ATP1A3, ATP1B1, ATP1B2, ATP2A1-AS1,
ATP2B1, ATP2B2, ATP2B4, ATP2C1, ATP5F1A, ATP5F1D, ATP5F1E, ATP5MC1, ATP5MG, ATP5MGP3, ATP5MK, ATP5PB, ATP5PD, ATP5PF, ATP6AP2, ATP6V0B, ATP6V0C, ATP6V0D1, ATP6V0D1-DT, ATP6V0E2, ATP6V0E2-AS1, ATP6V1A, ATP6V1C2, ATP6V1F, ATP7B,
ATP8A1, ATP8B1-AS1, ATP8B2, ATP8B3, ATPAF2, ATR, ATRN, ATRNL1, ATXN1, ATXN2, ATXN2L, ATXN7, ATXN7L2, ATXN7L3, AUH, AVL9, AVPR1B, AVPR1B-DT, AXDND1, AXIN2, AZI2, AZIN1, B3GALT4, B3GALT5, B3GALT5-AS1,
B3GAT1, B3GLCT, B3GNT2, B4GALNT3, B4GALT1, B4GALT1-AS1, B4GALT2, B4GALT3, B4GALT5, B4GALT6, B4GALT7, B9D1, BABAM1, BABAM2, BACC1, BACE1, BACE2, BACH2, BAD, BAG3, BAG5, BAG6, BAHCC1, BAHD1, BAIAP2,
BAMBI, BANF1, BANP, BAP1, BARD1, BARHL1, BARHL2, BARX1, BARX1-DT, BATF3, BAX, BAZ1B, BBC3, BBIP1, BBOF1, BBS1, BBS10, BBS4, BBS7, BBS7-DT, BBS9, BBX, BCAM, BCAP29, BCAP31,
BCAR1, BCAR3, BCAS2, BCAS4, BCCIP, BCDIN3D-AS1, BCKDHA, BCKDHB, BCKDK, BCL11A, BCL11B, BCL2, BCL2L1, BCL2L11, BCL6, BCL7A, BCL7B, BCL9, BCO1, BCOR, BCR, BCRP8, BDNF, BEAN1, BECN1,
BEGAIN, BEND3, BEND4, BEND5, BEND6, BHLHA15, BHLHE22-AS1, BHLHE40-AS1, BICD1, BICD2, BICDL1, BICRA, BICRA-AS2, BICRAL, BID, BIN1, BIRC3, BIRC6, BIVM, BLCAP, BLM, BLMH, BLOC1S1, BLOC1S3, BLTP2,
BMAL1, BMAL2, BMF, BMI1, BMP2, BMP2K, BMP2K-DT, BMP4, BMP6, BMPER, BMPR1A, BMS1, BMS1P1, BNC1, BNIP3L, BOC, BOD1L1, BOP1, BORA, BPNT1, BPTF, BRAF, BRAT1, BRCA1, BRCA2,
BRCC3, BRD1, BRD10, BRD4, BRD8, BRD9, BRF1, BRI3, BRI3BP, BRME1, BRMS1, BRMS1L, BROX, BRPF1, BRPF3, BRSK1, BRSK2, BRWD1, BSG, BTAF1, BTBD1, BTBD3, BTBD6, BTBD7, BTBD9,
BTN2A3P, BTN3A1, BTN3A2, BUB3, BUD31, BYSL, BZW1, BZW1-AS1, C10orf143, C10orf53, C10orf88B, C11orf58, C11orf68, C11orf91, C11orf96, C12orf75, C12orf76, C14orf132, C14orf93, C15orf61, C17orf100, C17orf114, C17orf58, C19orf12, C19orf38,
C19orf48P, C19orf53, C1orf159, C1orf174, C1orf198, C1orf220, C1orf50, C1orf52, C1orf54, C1QBP, C1QL3, C1QTNF6, C2, C21orf58, C21orf91, C22orf23, C22orf31, C22orf39, C2orf42, C2orf72, C3orf38, C3orf49, C3orf52, C3orf80, C5orf22,
C5orf34, C5orf46, C5orf52, C6orf136, C6orf52, C6orf62, C8orf33, C8orf34-AS1, C8orf48, C8orf82, C8orf88, C9orf163, C9orf43, CA13, CA5B, CA5BP1, CA7, CA8, CAB39, CABIN1, CABLES1, CABLES2, CABP1, CABP1-DT, CABYR,
CACFD1, CACNA1G, CACNA1G-AS1, CACNA1H, CACNA2D1, CACNA2D4, CACNB2, CACNG6, CACTIN, CACTIN-AS1, CADM2, CADM4, CALB2, CALCR, CALHM1, CALM1, CALU, CAMK2B, CAMK2N1, CAMK2N2, CAMK4, CAMSAP1, CAMTA1, CAND1, CAP1P2,
CAP2, CAPG, CAPN1, CAPN1-AS1, CAPN10, CAPN10-DT, CAPN15, CAPN2, CAPN5, CAPN7, CAPRIN1, CAPRIN2, CAPZA2, CAPZB, CARD10, CARD19, CARHSP1, CARM1, CARMIL2, CARMIL3, CARNMT1, CARS2, CASC9, CASKIN2, CASP8,
CASP9, CASTOR1, CASTOR2, CASTOR3P, CASZ1, CAT, CATSPERD, CATSPERG, CAV2-DT, CAVIN1, CBFA2T2, CBFA2T3, CBFB, CBL, CBLL1, CBLL1-AS1, CBLN3, CBX1, CBX2, CBX3, CBX3P2, CBX4, CBX5, CBX8, CC2D1A,
CCAR1, CCBE1, CCDC102B, CCDC106, CCDC107, CCDC112, CCDC117, CCDC12, CCDC124, CCDC126, CCDC127, CCDC137, CCDC142, CCDC146, CCDC150, CCDC167, CCDC171, CCDC174, CCDC178, CCDC186, CCDC192, CCDC22, CCDC28A, CCDC28B, CCDC3,
CCDC33, CCDC34, CCDC38, CCDC39-AS1, CCDC40, CCDC42, CCDC51, CCDC57, CCDC7, CCDC71, CCDC74A, CCDC74B, CCDC78, CCDC8, CCDC87, CCDC88C, CCDC9, CCDC90B, CCDC91, CCDC92B, CCDC93, CCHCR1, CCN1, CCN2, CCN5,
CCNA1, CCND1, CCND3, CCNDBP1, CCNE1, CCNE2, CCNG1, CCNG2, CCNH, CCNI, CCNI2, CCNJ, CCNJL, CCNT1, CCNT2, CCNYL1, CCPG1, CCS, CCSAP, CCSER1, CCSER2, CCT3, CCT4, CCT6B, CCT6P1,
CCT6P3, CCT7, CD101-AS1, CD151, CD164, CD24, CD276, CD55, CD59, CD6, CD72, CD81, CD82, CD9, CD99L2, CD99P1, CDC14A, CDC14B, CDC16, CDC20B, CDC23, CDC25A, CDC25B, CDC25C, CDC34,
CDC37, CDC42BPA, CDC42EP1, CDC42EP3, CDC42EP4, CDC42EP5, CDC42SE1, CDC42SE2, CDC45, CDC5L, CDC6, CDC73, CDCA3, CDCA4, CDCA7L, CDCA8, CDCP2, CDH1, CDH13-AS2, CDH2, CDH23, CDH3, CDH4, CDIP1, CDIPT,
CDIPTOSP, CDK1, CDK10, CDK11B, CDK13, CDK16, CDK2AP2, CDK4, CDK5, CDK5R1, CDK5RAP1, CDK5RAP2, CDK6, CDK7, CDKAL1, CDKL1, CDKL2, CDKL3, CDKN2AIP, CDKN2C, CDKN3, CDNF, CDO1, CDR2, CDR2-DT,
CDR2L, CDRT15P3, CDT1, CDV3, CDYL2, CEACAM7, CEBPA, CEBPA-DT, CECR2, CELF2, CELF3, CELF4, CEMP1, CENPA, CENPBD1P, CENPI, CENPK, CENPL, CENPM, CENPO, CENPS, CENPS-CORT, CENPT, CENPV, CENPX,
CEP104, CEP126, CEP15, CEP152, CEP162, CEP164, CEP170, CEP250, CEP290, CEP295, CEP43, CEP55, CEP63, CEP68, CEP70, CEP72, CEP76, CEP78, CEP85L, CEP97, CEPT1, CERKL, CEROX1, CERS2, CERS4,
CERS6, CERT1, CETN2, CETN3-AS1, CFAP161, CFAP184, CFAP36, CFAP418-AS1, CFAP61, CFAP65, CFAP73, CFAP74, CFAP96, CFAP99, CFDP1, CGGBP1, CHAC2, CHAF1B, CHCHD4, CHCT1, CHD5, CHD6, CHD7, CHD8, CHDH,
CHFR, CHIC2, CHID1, CHLSN, CHM, CHMP1A, CHMP1B, CHMP2B, CHMP3, CHMP4B, CHMP5, CHMP6, CHN2, CHORDC1, CHPT1, CHRAC1, CHRM3, CHRNA3, CHRNA4, CHRNA5, CHRNB1, CHROMR, CHST10, CHST14, CHST2,
CHST3, CHST4, CHSY1, CHSY3, CHTF18, CHTF8, CHUK, CHURC1, CHURC1-FNTB, CIAO1, CIAO3, CIAPIN1, CIB1, CIBAR1, CIBAR1-DT, CIBAR2, CIC, CIMIP5, CIMIP6, CIP2A, CIPC, CIRBP, CISD3, CISH, CITED1,
CITED2, CIZ1, CKAP2L, CKAP5, CKB, CKMT2-AS1, CKS1B, CLASP2, CLBA1, CLCC1, CLCN6, CLCN7, CLDN1, CLDN12, CLDN6, CLDND2, CLEC16A, CLEC2D, CLHC1, CLIC4, CLINT1, CLK1, CLK2, CLK3, CLK4,
CLMB, CLN6, CLN8, CLN8-AS1, CLOCK, CLP1, CLPP, CLPTM1L, CLPX, CLSTN1, CLSTN2, CLTB, CLTC, CLTCL1, CLUHP3, CLUL1, CLVS2, CMC4, CMPK1, CMTM3, CMTM4, CMTM5, CMTR1, CMTR2, CNBD2,
CNDP2, CNGA4, CNIH3, CNIH3-AS2, CNIH4, CNKSR3, CNN3, CNNM3, CNNM4, CNOT1, CNOT11, CNOT12, CNOT3, CNOT4, CNOT6L, CNP, CNPPD1, CNPY2, CNPY4, CNR1, CNTFR, CNTLN, CNTN1, CNTNAP2, COA1,
COA6, COA6-AS1, COA8, COASY, COBL, COBLL1, COG1, COG2, COG4, COG8, COL13A1, COL16A1, COL19A1, COL21A1, COL23A1, COL24A1, COL27A1, COL6A3, COL6A4P1, COL9A2, COLCA1, COLGALT1, COLGALT2, COMMD1, COMMD6,
COMMD7, COMT, COMTD1, COP1, COPB2, COPB2-DT, COPG1, COPS4, COPS7B, COPZ1, COQ10B, COQ2, COQ4, COQ5, COQ6, COQ8A, COQ8B, COQ9, CORO1A, CORO1B, CORO2A, CORO2B, CORO6, CORO7, COTL1,
COX10, COX10-DT, COX11, COX15, COX20, COX5A, COX5B, COX6B1, COX6CP7, COX7A2, COX7A2L, COX7C, COXFA4, COXFA4L3, CPAMD8, CPD, CPEB1, CPEB1-AS1, CPEB2, CPEB2-DT, CPEB4, CPED1, CPLANE1, CPLX2, CPM,
CPNE3, CPNE8, CPOX, CPSF1, CPSF3, CPSF4, CPSF7, CPT1A, CPT2, CPTP, CPVL, CRACD, CRACDL, CRACR2A, CRADD, CRAT, CRBN, CRCP, CREB1, CREB3, CREB3L2, CREB3L4, CREB5, CREBBP, CREBRF,
CREBZF, CRELD2, CREM, CRIP2, CRIPT, CRK, CRLF1, CRMP1, CRNKL1, CROCCP2, CROCCP3, CROT, CRTAC1, CRTC2, CRTC3, CRTC3-AS1, CRY2, CRYL1, CRYM, CRYZ, CRYZL1, CS, CSE1L-DT, CSGALNACT1, CSGALNACT2,
CSK, CSNK1A1, CSNK1D, CSNK1E, CSNK1G2, CSNK1G3, CSNK2A1, CSNK2A2, CSNK2B, CSRP1, CSRP1-AS1, CSRP2, CSTF2, CT62, CT75, CTBP1, CTBP1-DT, CTC1, CTCF, CTDNEP1, CTDP1, CTDP1-DT, CTDSP1, CTDSP2, CTH,
CTHRC1, CTNNA1, CTNNA1-AS1, CTNNA2, CTNNBIP1, CTNND2, CTPS1, CTR9, CTSA, CTSB, CTSH, CTSO, CTTNBP2NL, CTU1, CTU2, CTXN1, CUEDC1, CUEDC2, CUL1, CUL2, CUL3, CUL4A, CUL5, CUL7, CUTA,
CUX1, CXADR, CXCL1, CXorf38, CXXC5, CYB561A3, CYB5D1, CYB5R3, CYB5R4, CYBA, CYFIP1, CYFIP2, CYLD, CYP1A1, CYP21A1P, CYP24A1, CYP2E1, CYP2J2, CYP2R1, CYP2S1, CYP46A1, CYP4V2, CYP51A1, CYP51A1-AS1, CYSRT1,
CYTH1, CYTH2, CZIB, CZIB-DT, DAAM1, DAAM2, DACH1, DACT1, DACT3-AS1, DAG1, DAGLB, DALRD3, DAO, DAP, DAP3, DAPK1, DAPK2, DARS1-AS1, DAZAP1, DAZAP2, DBIL5P, DBN1, DBNDD1, DBNDD2, DCAF1,
DCAF11, DCAF15, DCAF4, DCAF8, DCAKD, DCBLD1, DCDC2, DCK, DCLK1, DCLK2, DCLK3, DCLRE1A, DCP1B, DCST2, DCTD, DCTN1, DCTN4, DCUN1D1, DCUN1D4, DCXR, DCXR-DT, DDAH2, DDB2, DDHD1, DDHD2,
DDN, DDOST, DDR1, DDX19B, DDX31, DDX39B, DDX39B-AS1, DDX3X, DDX41, DDX46, DDX50, DDX51, DDX54, DDX56, DDX59, DDX6, DDX60L, DEAF1, DECR2, DEDD, DEDD2, DEF8, DEGS1, DELE1, DENND10,
DENND11, DENND1B, DENND2A, DENND2C, DENND3, DENND3-AS1, DENND4C, DENND5A, DENND6A-DT, DERL1, DERL2, DERL3, DESI1, DESI2, DEXI, DFFA, DFFB, DGAT1, DGCR2, DGCR6L, DGCR8, DGKA, DGKD, DGKE, DGKG,
DGKK, DGKQ, DGKZ, DGLUCY, DHCR24, DHH-AS1, DHODH, DHRS1, DHRS13, DHX15, DHX29, DHX30, DHX32, DHX33, DHX37, DHX38, DHX40, DHX58, DHX8, DIDO1, DIP2A, DIPK1C, DIRC3, DIS3L, DIS3L-AS1,
DISC1, DISP2, DIXDC1, DKK1, DKK3, DKKL1, DLAT, DLC1, DLEU2, DLG3, DLG4, DLG5, DLGAP1-AS6, DLGAP2, DLGAP3, DLGAP4, DLGAP4-AS1, DLK2, DLL1, DLST, DLX1, DLX3, DLX5, DLX6, DMAC2L,
DMKN, DMRT1, DMRT3, DMRTA1, DMRTA2, DMTF1, DMTF1-AS1, DMXL1, DMXL2, DNAAF10, DNAAF11, DNAAF19, DNAAF4, DNAAF4-CCPG1, DNAAF5, DNAI1, DNAI4, DNAJA1, DNAJA3, DNAJB1, DNAJB12, DNAJB14, DNAJB2, DNAJB5, DNAJB5-DT,
DNAJC11, DNAJC14, DNAJC16, DNAJC18, DNAJC2, DNAJC25, DNAJC25-GNG10, DNAJC28, DNAJC3, DNAJC3-DT, DNAJC6, DNAJC8, DNAJC9-AS1, DNAL1, DNAL4, DNER, DNM1, DNM1L, DNM2, DNM3, DNMBP, DNPEP, DNPEP-AS1, DNTTIP2, DOC2A,
DOCK1, DOCK3, DOCK4, DOCK6, DOCK9, DOK1, DOK6, DOK7, DOLPP1, DOP1A, DOT1L, DPCD, DPEP1, DPF1, DPH6, DPH6-DT, DPM1, DPM2, DPP3, DPP8, DPP9, DPY19L2P1, DPY19L3, DPYSL2, DPYSL3,
DPYSL5, DRAM2, DRAP1, DRC9, DROSHA, DSE, DSG1-AS1, DST, DSTYK, DTNA, DTNBP1, DTWD1, DTX4, DUS1L, DUS3L, DUSP10, DUSP14, DUSP15, DUSP19, DUSP3, DUSP5, DUSP6, DUSP7, DVL3, DYM,
DYNC1H1, DYNC1LI2, DYNC1LI2-DT, DYNC2I2, DYNLL1, DYNLT2B, DYRK1A, DYRK2, DZANK1, DZIP1, DZIP3, E2F2, E2F3, E2F6, E2F7, EAF1, EAF2, EARS2, EBF3, EBLN3P, EBNA1BP2, EBPL, ECE1, ECE2, ECH1,
ECHDC1, ECI2, ECPAS, EDA, EDC3, EDEM1, EDEM2, EDF1, EDNRA, EDNRB, EEA1, EED, EEF1A1P23, EEF1A2, EEF1AKMT1, EEF1AKMT2, EEF1B2, EEF1D, EEF1E1, EEF2K, EEF2KMT, EEIG1, EEPD1, EFCAB10, EFEMP2,
EFHB, EFHC1, EFL1, EFNB1, EFNB2, EFTUD2, EGF, EGFL7, EGFLAM, EGLN3, EGR1, EGR2, EGR3, EHBP1, EHBP1L1, EHD1, EHD4, EHMT1, EHMT2, EI24, EIF1AD, EIF2AK2, EIF2AK3, EIF2AK3-DT, EIF2B1,
EIF2B5, EIF2S3, EIF3E, EIF3F, EIF3G, EIF3J, EIF3J-DT, EIF3L, EIF3M, EIF4A3, EIF4E1B, EIF4E3, EIF4EBP2, EIF4ENIF1, EIF4G1, EIF4G2, EIF4G3, EIF4H, EIF5A, EIF6, ELAC2, ELAPOR2, ELAVL1, ELAVL2, ELF2,
ELFN1-AS1, ELFN2, ELK1, ELK3, ELK4, ELL3, ELMO2, ELMOD1, ELMOD2, ELMOD3, ELOA, ELOC, ELOVL2-AS1, ELOVL7, ELP1, ELP5, ELP6, EMC1, EMC10, EMC3, EMC9, EMILIN2, EMILIN3, EML2, EML2-AS1,
EML3, EML5, EMP3, EMX1, EMX2, EMX2OS, EN2, EN2-DT, ENC1, ENDOU, ENDOV, ENGASE, ENKD1, ENKUR, ENO3, ENOPH1, ENOX1, ENOX2, ENSA, ENSG00000004866, ENSG00000111671, ENSG00000112541, ENSG00000115239, ENSG00000120341, ENSG00000120709,
ENSG00000124593, ENSG00000130703, ENSG00000141858, ENSG00000141979, ENSG00000144455, ENSG00000144785, ENSG00000145075, ENSG00000145979, ENSG00000148362, ENSG00000149557, ENSG00000151067, ENSG00000151327, ENSG00000151611, ENSG00000159216, ENSG00000159247, ENSG00000164053, ENSG00000164393, ENSG00000164616, ENSG00000165121, ENSG00000166272, ENSG00000166848, ENSG00000168852, ENSG00000169093, ENSG00000170089, ENSG00000171714,
ENSG00000176124, ENSG00000176222, ENSG00000176700, ENSG00000176933, ENSG00000177822, ENSG00000180385, ENSG00000182621, ENSG00000183674, ENSG00000184220, ENSG00000186184, ENSG00000186301, ENSG00000186854, ENSG00000188185, ENSG00000196096, ENSG00000196605, ENSG00000196741, ENSG00000196826, ENSG00000197182, ENSG00000197536, ENSG00000197912, ENSG00000197943, ENSG00000198211, ENSG00000198948, ENSG00000203321, ENSG00000203363,
ENSG00000203441, ENSG00000203546, ENSG00000203709, ENSG00000204055, ENSG00000204060, ENSG00000205464, ENSG00000205534, ENSG00000205794, ENSG00000206120, ENSG00000214077, ENSG00000214106, ENSG00000214439, ENSG00000214796, ENSG00000215154, ENSG00000215177, ENSG00000215409, ENSG00000215447, ENSG00000215464, ENSG00000215790, ENSG00000215838, ENSG00000216621, ENSG00000217078, ENSG00000217801, ENSG00000220804, ENSG00000223475,
ENSG00000223495, ENSG00000223508, ENSG00000223546, ENSG00000223635, ENSG00000223725, ENSG00000223734, ENSG00000223799, ENSG00000224032, ENSG00000224040, ENSG00000224157, ENSG00000224167, ENSG00000224311, ENSG00000224321, ENSG00000224441, ENSG00000224505, ENSG00000224579, ENSG00000224614, ENSG00000224616, ENSG00000224647, ENSG00000224988, ENSG00000225302, ENSG00000225446, ENSG00000225513, ENSG00000225727, ENSG00000225760,
ENSG00000225880, ENSG00000225938, ENSG00000225979, ENSG00000226054, ENSG00000226200, ENSG00000226314, ENSG00000226355, ENSG00000226435, ENSG00000226445, ENSG00000226478, ENSG00000226756, ENSG00000226853, ENSG00000226864, ENSG00000226944, ENSG00000226964, ENSG00000227036, ENSG00000227110, ENSG00000227175, ENSG00000227492, ENSG00000227543, ENSG00000227803, ENSG00000228175, ENSG00000228265, ENSG00000228323, ENSG00000228327,
ENSG00000228393, ENSG00000228432, ENSG00000228624, ENSG00000228782, ENSG00000228791, ENSG00000228835, ENSG00000228903, ENSG00000229212, ENSG00000229400, ENSG00000229539, ENSG00000229582, ENSG00000229666, ENSG00000229715, ENSG00000229766, ENSG00000229782, ENSG00000229927, ENSG00000229931, ENSG00000229989, ENSG00000230185, ENSG00000230216, ENSG00000230415, ENSG00000230555, ENSG00000230710, ENSG00000230955, ENSG00000231160,
ENSG00000231188, ENSG00000231294, ENSG00000231441, ENSG00000231467, ENSG00000231584, ENSG00000231770, ENSG00000231881, ENSG00000233098, ENSG00000233203, ENSG00000233225, ENSG00000233246, ENSG00000233255, ENSG00000233483, ENSG00000233509, ENSG00000233547, ENSG00000233797, ENSG00000233806, ENSG00000233858, ENSG00000233937, ENSG00000234062, ENSG00000234076, ENSG00000234233, ENSG00000234350, ENSG00000234476, ENSG00000234494,
ENSG00000234509, ENSG00000234571, ENSG00000234695, ENSG00000235050, ENSG00000235079, ENSG00000235151, ENSG00000235214, ENSG00000235280, ENSG00000235354, ENSG00000235501, ENSG00000235636, ENSG00000235790, ENSG00000235944, ENSG00000236021, ENSG00000236153, ENSG00000236200, ENSG00000236617, ENSG00000236643, ENSG00000236677, ENSG00000237276, ENSG00000237298, ENSG00000237499, ENSG00000237517, ENSG00000237753, ENSG00000237854,
ENSG00000237863, ENSG00000237980, ENSG00000238058, ENSG00000238132, ENSG00000238199, ENSG00000238221, ENSG00000239332, ENSG00000239523, ENSG00000239911, ENSG00000239985, ENSG00000240050, ENSG00000240790, ENSG00000241990, ENSG00000242531, ENSG00000243479, ENSG00000243501, ENSG00000244627, ENSG00000245281, ENSG00000245526, ENSG00000245694, ENSG00000245750, ENSG00000245958, ENSG00000247317, ENSG00000247570, ENSG00000248127,
ENSG00000248161, ENSG00000248587, ENSG00000248925, ENSG00000249116, ENSG00000249494, ENSG00000249673, ENSG00000249679, ENSG00000249773, ENSG00000249846, ENSG00000250061, ENSG00000250299, ENSG00000250339, ENSG00000250384, ENSG00000250600, ENSG00000250634, ENSG00000250770, ENSG00000250979, ENSG00000251298, ENSG00000251405, ENSG00000251508, ENSG00000251537, ENSG00000251635, ENSG00000251680, ENSG00000252139, ENSG00000253390,
ENSG00000253395, ENSG00000253552, ENSG00000253618, ENSG00000253852, ENSG00000254027, ENSG00000254271, ENSG00000254333, ENSG00000254553, ENSG00000254635, ENSG00000254678, ENSG00000254762, ENSG00000254779, ENSG00000254791, ENSG00000254860, ENSG00000254929, ENSG00000255045, ENSG00000255104, ENSG00000255198, ENSG00000255234, ENSG00000255326, ENSG00000255339, ENSG00000255439, ENSG00000255471, ENSG00000255508, ENSG00000255517,
ENSG00000255568, ENSG00000255864, ENSG00000255872, ENSG00000256030, ENSG00000256248, ENSG00000256500, ENSG00000256591, ENSG00000256594, ENSG00000256632, ENSG00000256742, ENSG00000256825, ENSG00000256861, ENSG00000256925, ENSG00000257126, ENSG00000257135, ENSG00000257137, ENSG00000257252, ENSG00000257303, ENSG00000257327, ENSG00000257488, ENSG00000257520, ENSG00000257622, ENSG00000258017, ENSG00000258300, ENSG00000258311,
ENSG00000258325, ENSG00000258446, ENSG00000258507, ENSG00000258539, ENSG00000258569, ENSG00000258704, ENSG00000258748, ENSG00000258790, ENSG00000258957, ENSG00000259059, ENSG00000259060, ENSG00000259066, ENSG00000259115, ENSG00000259164, ENSG00000259171, ENSG00000259215, ENSG00000259285, ENSG00000259319, ENSG00000259349, ENSG00000259363, ENSG00000259404, ENSG00000259424, ENSG00000259577, ENSG00000259609, ENSG00000259685
